Organism: Homo sapiens
Source: Gene Ontology annotations
Aspect: cellular component
Evidence codes: IBA biological aspect of ancestor; IDA direct assay; IEA electronic annotation; IPI physical interaction

Genes annotated directly (12):
- IRAG2 (inositol 1,4,5-triphosphate receptor associated 2): part of, IPI PMID:33058875; IPI PMID:38291267
- SYNE3 (spectrin repeat containing nuclear envelope family member 3): part of, IDA PMID:18396275; IPI PMID:33058875; IBA; IEA
- CLMN (calmin): part of, IBA
- SPAG4 (sperm associated antigen 4): part of, IBA
- SUN1 (Sad1 and UNC84 domain containing 1): part of, IDA PMID:18396275; IPI PMID:22632968; IPI PMID:33058875; IPI PMID:33393904; 3 more
- SUN5 (Sad1 and UNC84 domain containing 5): part of, IBA
- KASH5 (KASH domain containing 5): part of, IPI PMID:33393904; IEA; IBA
- SUN3 (Sad1 and UNC84 domain containing 3): part of, IBA; IEA
- SYNE1 (spectrin repeat containing nuclear envelope protein 1): part of, IDA PMID:18396275; IPI PMID:22632968; IPI PMID:33393904; IEA
- SYNE2 (spectrin repeat containing nuclear envelope protein 2): part of, IDA PMID:18396275; IPI PMID:22632968; IEA
- SUN2 (Sad1 and UNC84 domain containing 2): part of, IDA PMID:18396275; IPI PMID:22632968; IPI PMID:33058875; IPI PMID:33393904; 2 more
- SYNE4 (spectrin repeat containing nuclear envelope family member 4): part of, IPI PMID:33058875; IEA; IBA

GO term: meiotic nuclear membrane microtubule tethering complex
A nuclear membrane protein complex which connects the nuclear outer and inner membranes together, and links links the nuclear lumen to cytoplasmic microtubules during meiosis.
Identifier: GO:0034993
Synonyms: LINC complex; LInker of Nucleoskeleton and Cytoskeleton complex; SUN-KASH complex
Parent terms: is a nuclear membrane microtubule tethering complex; part of microtubule organizing center attachment site
